hsa-miR-200c-3p
Homo sapiens, ENCORI (starBase), predicted sites supported by Argonaute CLIP-seq

Targets (2021):
SLC67A2, ALDH5A1, CRIM1, ADAMTS1, CALD1, CNKSR3, COMMD2, MAP1B, PJA2, COX11, IGIP, PCSK1, ACADM, FOXD1, SEMA4C, PLAGL2, ZNF362, XTBD1, TNFRSF10B, DDIT4L, AGFG1, CCDC144A, PLCXD3, SNU13, FAM8A1,
STC2, AL135905.2, MTSS2, FBXL16, TXNDC5, SETD7, SNRPN, ATP11C, ELK4, VMA21, RPS6KB1, BTN2A1, SUMO3, KCTD2, SLC44A1, PAK6, PATZ1, TMEM165, PDLIM5, VLDLR, TSC22D1, STARD4, GLIS3, MTMR2, GOPC,
KDM4A, EPS8, TRIM23, PLPP6, CBR4, RNF145, SIN3A, PEAK1, UBE2W, NR3C1, COL12A1, AKTIP, SCAMP1, CNTNAP2, TM2D2, RBM47, SRF, PANK3, AL353671.1, IGFBP3, SEC31A, ARMC9, GDI2, BRWD1, ZNF280D,
ZNF783, UNC50, ZBTB35, CACUL1, VCPIP1, C1QL3, KLHL5, CDR2, IKBIP, GART, DNAJC19, FRS2, FRMD8, LPIN1, SLC1A3, RCHY1, PODXL, JUN, CHP1, MTSS1, MAP7D1, CCN1, RNF2, KLHL20, PKD1,
AC092143.1, CD2AP, ROCK2, DUS4L-BCAP29, USP25, GUCY1B1, IQGAP1, ITGB1, PRKAB1, AC079594.1, SPRTN, BSN, KLF3, CCT6A, TCP1, CNEP1R1, PAWR, RAB3B, YOD1, PURB, ATXN1, YWHAB, ARIH1, C6orf120, PIK3C2A,
NIN, BMI1, SLC39A14, GABARAPL2, HIVEP2, PRRC2C, EDEM1, GM2A, MYO10, SLC11A2, DHTKD1, STOX2, HECTD1, IGF2R, CBX4, NFYA, CEBPD, MRS2, PPP6R3, FBXW7, CHCHD3, MARF1, FAM219A, TMX4, MAPK1IP1L,
ENSA, TGFBR3, CNTN1, OMG, SLC38A9, ATP11A, F2RL1, NDN, PAPSS1, CPD, ADIPOR2, OTUD7B, GRB10, GNG12, SLC25A24, CALCR, CLDN12, MARCKS, BPNT2, ZNF718, STK38, EML4, NCOA3, ARHGAP35, MARS2,
DDX46, MIMS1, MYLIP, YEATS4, DCUN1D4, MYLK, PFDN4, CLDND1, IRF2BPL, ZKSCAN8, NADK2, PCNP, PPFIBP1, RNF19A, SMC4, SUZ12, NSMAF, ERGIC2, MORC3, RPL23, USP14, KLHL2, MYEF2, BZW1, BCL2L11,
PCNX1, TMEM68, MIDEAS, MAP4K4, PHACTR2, MAP1LC3B, RAB18, FAM91A1, SLC31A1, SLC5A3, SHE, CCND2, CFAP97, USP6NL, SYNJ1, EIF1AD, TGFBR2, NOL12, DNAJB9, NXPE3, MIGA1, PIKFYVE, IPO7, ALG10, LATS1,
SGMS2, UBE2N, MED13, ALG2, PELI2, ATXN1L, LIN7C, HDIP1, PHF12, PITPNM3, ACP3, ERN1, LAMC1, PLPP3, CCNJ, XPO4, TMTC3, NCAM1, IL6ST, RND3, ATPAF1, LPAR1, ARL1, CYB5D1, EPDR1,
RAP2B, PLCG1, PRKAG2, CTSC, PPP2R1B, MTM1, CELF1, ACADSB, HOXA5, TAOK3, RYBP, CCND1, AL445685.3, MPRIP, SLC30A5, ELAVL2, SH3BP5, MAP3K7, ITGAV, FBXO30, SIN3B, AUTS2, BICC1, PAIP2, SGPP1,
PPP1R9A, SNX16, GET1, CADM1, PTGER2, RAPGEF2, C4orf46, FBLN5, NCOA4, CYBB, FRMD4B, MOCS2, B4GAT1, ZNF724, TMEM185B, FMNL2, KLF4, TSC22D3, OGA, MAP3K1, MTUS1, HSP90AA1, RAB3GAP2, CDT1, BCORL1,
CDC25B, ELOC, TM4SF1, GPR137B, BLOC1S5-TXNDC5, SLC35E1, MYZAP, CEACAM6, CCDC43, B4GALT1, HNRNPK, SMAD2, EIF2S3B, SUPT6H, ARPC2, CGGBP1, TBC1D9, RFX7, LYRM2, OXR1, ELMO2, SEC63, NFIA, PDZD8, TMEM123,
STAM2, TAF11, DUSP7, ST3GAL2, ERBB4, MON2, CLCC1, TTBK2, FYN, CUL3, SLC7A6, MTR, KMT2E, ARHGAP20, BASP1, MBIP, CBX5, ARNT, SOCS5, RASSF8, CDCA7, UBE2D1, DEGS1, FOXP1, C11orf87,
SLC20A1, G3BP2, DPYSL2, TBC1D5, FGF2, RO60, NFIB, TUBA1C, CCNA2, DCUN1D5, SCML2, QDPR, RICTOR, TIMELESS, SGIP1, ITFG1, BTBD3, SRRM4, ZNF770, ADRB1, PROK2, RIT1, PRTG, AC099850.2, DDX6,
USF3, PPP4R2, TRIM33, ARL6IP5, TBX2, MACIR, PAG1, GOLT1B, PICALM, ZNF654, RNFT1, RUFY3, ANAPC13, TIMP2, ZBTB20, KRABD4, CHD7, CCDC85A, PTPN14, JOSD1, WDR45B, DTNA, GREB1L, SASH1, CXCL8,
HS2ST1, SRSF2, MEX3D, CDC50A, USP9X, SPIN1, MCFD2, ASXL3, INHBA, PPP1R16B, BTBD9, TBC1D15, ESM1, ERC1, NOVA1, VDAC2, SYDE1, CCDC50, ITPR1, BCLAF3, ALG8, C18orf54, ZNF302, ARID4B, EIF4A3,
ARHGDIA, TEC, STX16, KCNQ4, PM20D2, PHF20L1, CASK, TRA2B, ARIH2, SLC25A32, FGFR2, WDR82, MIEF1, FERMT2, MRPL42, ZC3H11A, CAMSAP2, SIRT1, GPX8, HMGCS1, OSMR, CEP350, CEBPA, ALG13, MYCN,
ATP6V1C1, CCSAP, DAG1, CDC42EP3, AMER2, TMED2, HMGA2, AKAP11, FANCL, ATP6V0A2, ABAT, SERTAD3, GDA, ZBTB38, ATMIN, CDC27, ATP2A2, TMED10, MARCHF6, SRSF10, DGKH, SC5D, LNPEP, MRTFB, BLTP1,
YES1, TNFSF11, PBX3, POGLUT2, BICD2, MAPK9, MAF, CLCN3, GOLGA7, OSBP, KHDRBS1, ETS1, STAG1, NET1, KDM5A, KATNAL1, BTF3L4, UTP3, EFNA5, TJP1, ZYG11B, ZC3H15, ULK2, FNDC3A, CYLD,
SHC1, MXD4, CDK6, ZCCHC14, RNF170, NABP2, HMGB1, ARPC5, TINAGL1, CMBL, TBC1D22B, PUM2, ZBTB6, RRM2B, ABL2, PTBP1, UBN2, TIMM10B, LYPLA2, ABHD3, TTF2, RAB35, LEPROTL1, PCDH8, MSN,
CDC73, SPRED1, YLPM1, STX1B, FKBP9, RPL7L1, ZNF292, ERRFI1, EIF4EBP2, TNPO1, IRF2BP2, VAPA, SMARCC2, S1PR1, RAD18, ENPP4, DAB2, GREB1, SMAD1, SPAST, HLTF, GALNT2, SLC7A1, RRAS2, HYOU1,
DARS1, PRDM2, CHD2, SEC23A, TES, TLCD4, GIGYF1, SNX17, TRIM36, CMPK2, DEK, CTDSPL2, UXS1, STX6, AKAP12, AMOTL2, ERI2, LIMS1, TSLIG2, ATP5MC3, LRIG1, ANO6, RSL24D1, TTC14, MTFR1,
CACNA2D1, NECTIN4, SLC41A2, DDAH1, SMAD5, UBXN4, AMOTL1, SERINC1, CNOT6, DLL4, PKN2, ZBTB16, PIK3R1, NAGA, RRP15, PDS5B, FGF5, ARHGAP29, BCLAF1, MATR3, MPDZ, CAB39, SLAIN1, PSMD10, PDE7B,
CSRNP3, CTNND1, NRXN1, LIN28B, ACYP2, INS-IGF2, WIPF1, ERG, ASB13, CDH13, SNAP25, NAP1L5, RAP2A, JCAD, KCTD12, PEG10, ATP2B1, AC091167.2, CYTH1, KRABD5, RBM8A, CPEB3, NEDD4L, RABEP1, PTPN22,
SNURF, EIF3J, HNRNPF, ZNF12, SMARCA5, FHOD1, TRIM2, MTDH, LEPR, STAU2, IDS, ANAPC7, YAP1, PDCD10, CALU, FCF1, EPB41L4B, ABL1, ZNF148, POLK, SERBP1, SMC1A, MED29, KDELR2, CNN3,
LIN54, ARF6, PLA2G12A, SYNPR, ALG10B, STK4, SEMA5A, RALGPS2, TAF9B, LCA5, SLC25A36, AHNAK, SKA2, SMURF1, SLC35F1, KBTBD11-OT1, FAM241A, MAPK1, TET2, KLF9, PLEKHB2, TMEM237, PROX1, SEC16A, BRD10,
MIA2, PIP4K2A, XRN1, NCKAP1, AHI1, RAB11FIP2, TM4SF18, ELF2, NRIP1, OAZ1, ABI2, FXR2, AFF1, PLIN3, NAMPT, GRK3, CYTH3, PAK2, ETNK1, TBC1D12, SHISA2, TMEM167A, YWHAG, PBRM1, HAPSTR1,
VPS13C, ATP6AP2, ZFAND6, ATRN, MAP4K5, GMPS, CCDC28A, TOB1, SS18L1, FADS1, TMEM43, PKD2, GAB1, MED12L, STARD13, CRBN, TBP, SCRN3, CDH11, CASD1, CKS2, NGRN, FXR1, U2SURP, XIAP,
SPART, AL138752.2, ADAM10, BTG3, AAK1, TMEM33, RIF1, PFKFB3, MGA, ZFAND1, CCNG2, GOT1, SLIT2, RBM15, ZEB2, GPAT3, MBNL1, AL132671.2, RNF103, ZC3HAV1, NUDCD1, NR1D2, GLS, DNA2, ABCC9,
MBNL2, NPC1, MTAP, SIPA1L2, BAP1, PDGFA, POLR1F, USP33, TMPO, RAN, NRAS, PCF11, RELL1, NALCN, VKORC1L1, GTF2A1, PIP4P1, C1orf52, WBP1L, PTPRZ1, CLCN6, LRRFIP2, PPP1CB, HEG1, NAPB,
SENP5, IQSEC1, FOXF2, TTC5, SYVN1, AP1M1, ACP1, ITM2B, VASH1, CHML, ZFR, KIF14, DHX9, NOVA2, ZFAT, PIM2, ZRANB2, ARL2BP, ESRP1, MOSPD2, WNK3, KDR, BRMS1L, PIGM, TNS1,
LIN7B, CYRIB, UNC119B, RAB8B, LPIN2, NEDD4, SFXN1, ZNF532, ID2, HIPK2, DDIT4, RAB14, ZNF780A, DDX47, CLASP1, MAFG, IER5, NMD3, NCK1, GLI3, MIER3, MED1, PRRG4, DENR, NFASC,
CERS6, PRDX3, SLC38A7, TMEM135, SOX5, SUSD5, UBE3C, NFAT5, SLC4A10, SYT11, UBE2I, FOXK1, COL1A2, GABPA, RNF138, CTBP2, SOS1, SLC2A3, ASAP1, TMA16, DCTN4, STRN, AGGF1, RBM12, TCEAL9,
SNX30, SZRD1, TMEM192, AP001931.2, CTNND2, C6orf62, COQ7, GAS7, MGAT4A, NRG1, THRA, UFL1, DDX54, TSPAN12, VTI1B, SRSF6, SF3A3, EGFR, MZT1, PRKCH, CENPQ, SLC25A42, BICD1, DLD, TM7SF3,
KIDINS220, CNOT4, CEP55, NOAZFP, SERPINI1, USP28, AC012213.5, L2HGDH, INO80D, SPTBN1, GMFB, FUBP1, TBX5, C2orf72, SDC2, USP31, MEX3B, HNRNPH1, CDC42SE1, ACSL4, LIMCH1, CDYL, TSNAX, GABRB2, MYNN,
EXOSC3, NPY1R, PPM1B, MRFAP1, SLC41A1, ADGRL2, LRP1, KMT5B, MPHOSPH6, NEMF, MEX3C, RPRD1A, FBXO11, OSBPL8, SACS, SLC6A11, MSL1, GOLM2, HOPX, PCMTD1, AC124312.1, GORASP2, BAG4, EMP1, LYN,
RAB11FIP1, APP, SLMAP, ZBTB24, ZNF25, GPATCH8, WASF1, INSIG1, MED6, ZC3H12C, PTK2, HMOX1, C5orf15, RFTN2, TUFT1, TRAPPC14, ATRX, SEMA6D, LCOR, RAP2C, SLC6A15, CANX, RANBP6, EIF4A1, EIF4E2,
PIGX, LY75-CD302, HMBOX1, ADGRL3, ELL, FSCN1, DNAAF9, ATAD2, PRELID3B, QKI, TLNRD1, NCEH1, ARFGEF2, HLF, ARK2N, TBK1, ANKS1A, LATS2, RHOT1, PSD3, NID1, ELMOD2, VEZT, PIGK, SYN2,
STRADB, PDE12, TMX1, GRIA2, ATP8A1, ABHD10, ODF2L, AFF4, HELLS, MARK1, NBR1, SUPT20H, HNRNPU, G2E3, TOMM6, HACD2, WDFY3, ARGLU1, GLUL, CAPZA2, AZIN1, ZMAT3, CEP120, CACNB2, ZBTB5,
CARNMT1, SAR1A, SUCLA2, CDKN1B, PITPNA, AC244197.3, RRAGB, RNF38, CSE1L, AASDHPPT, TOMM5, CDC42SE2, ZFP14, STRN3, ELOVL5, RAD51AP1, PIGA, TRIM71, CFL2, APC, ACKR3, TCF12, TAF3, NF1, COL4A1,
DLC1, DUSP1, BLOC1S6, ANKRD52, NOG, DYRK2, MIB1, DDX3X, ADCY9, SAMD8, EDEM3, UBE2G2, HOOK1, NTN4, SSR3, FEZ2, LBH, ABCA1, MOB4, PTP4A1, RNF24, SGCE, TPCN1, PAM, NUDT21,
TMEM41B, GOLM1, TERF2IP, CHMP5, TWSG1, HNRNPD, TPD52, MRPL50, CDC14A, LMO2, PDCL, PPM1A, MRPS35, RAI14, TFPI, SPATA2, ZDHHC17, DDX55, POLR2B, ARHGEF17, E2F3, FAM135A, PTGER4, NOP56, SSR1,
PTPRJ, APOLD1, SLC30A7, PLK2, CNIH4, ARL6IP6, PLXNC1, CD59, UTY, DZIP1, PPP2R5C, FBXL3, GPR107, HNRNPC, PLEKHA3, SERPINB9, AC132217.2, ARHGEF12, NUDT4, ALDH1A3, FOXN3, AGO2, AHCTF1, DCAF8, SMARCA1,
FLI1, CORO1C, MRI1, HYCC1, SOD2, FHIP2A, TTC3, EIF5B, TJAP1, PGM2L1, TUSC2, GATAD2B, RBM20, PKIA, MAP2, VASH2, NREP, RAP1B, STK25, PPIL4, FOXN2, AC068547.1, TEAD1, MYO9A, PTBP3,
GAPVD1, UBE2K, CDS2, FAF2, ENOPH1, RSF1, THUMPD3, VAMP3, MALT1, ADAMTS9, SDE2, MID1IP1, TGIF1, IFRD2, KBTBD6, APAF1, PPP2CA, MARCKSL1, ZNF217, ZMYND8, RNF169, NSMCE3, SNX6, ACACA, ZFP36L2,
MTMR9, TMCO1, FAM120C, NEK7, EOGT, DENND5A, SQLE, ATP11B, VDAC1, STYX, CREBRF, PIP4K2C, MREG, HTATSF1, ZNF638, SEPTIN8, TIAL1, ITSN2, FNBP4, TMEM245, ZC3H13, TRPM7, TACC1, CROT, EDNRA,
PAXIP1, SOWAHC, SLC38A2, UFM1, AMMECR1L, TPP1, USP15, UTP25, HIC2, TMEM64, EEF2K, MAP9, RDX, ING2, C11orf58, CDK5R1, TAOK1, TMCC1, NRBP1, MMS22L, ATP13A3, EWSR1, RLF, PARD6B, FOXF1,
FOSL1, RBSN, FAM222B, SCML1, VPS13A, KMT2C, CRKL, FSD1L, CACYBP, COA4, PCLAF, PPP2R5E, LUC7L3, ZNF605, FLT1, MED28, PPARGC1A, WDR77, PRNP, SLC35G2, GPR150, TMEM167B, C2orf42, CRYBG3, GPR27,
CRLF3, HS3ST1, CCDC117, SMIM29, FBXO33, SLC39A10, HBS1L, POLQ, CRYZ, KLHL42, RELN, USP42, PTPN11, FIGN, SCARB2, TRAPPC8, OGT, UBE2R2, UBA6, MOB1B, CADM2, TMEFF2, FANCF, MIER1, EIF4B,
ZNF721, JAZF1, FBXW11, NFIC, TUBB3, USP32, GPBP1, WDFY2, CLSPN, RAP1A, ZFHX4, BATF, RAB34, EXOC5, SPTLC1, TANC2, BBX, RABGAP1L, PDZD2, LHFPL2, GREM1, FOXO3, PRKAB2, RETREG3, CNOT8,
TCAIM, SLITRK5, POU2F1, STAM, PKMYT1, BNIP3, CBX2, SLC2A10, AGO1, PTPN13, SNAPC1, ZNF518B, GLUD1, SNAI2, FUT4, YPEL5, ASPH, CUL2, FMR1, UBAC2, ADD3, CBL, MTMR1, XKR8, NCOA7,
ATP6V1E1, TNS3, ZNF267, AMBRA1, ARHGAP18, TP53INP1, MGAT2, ROR2, C5orf24, VTI1A, NPEPPS, PSIP1, ELMOD1, STEAP2, CAND1, PCDHB14, TRIM59, NUP58, NDUFA9, NAA30, FIGNL2, FDFT1, TTR, GXYLT1, MAL2,
KDM1B, BCAP29, RAB5A, TRIO, ZNF398, SKP2, MMD, RAB22A, TRIM35, CLIP1, EPHA5, GNS, RTF1, EIF1AX, SP3, RPRD2, SMOC2, TSC22D2, GNPDA1, AGPAT3, SESN1, ACTR2, ARHGAP5, ZBED6, SLC12A5,
ARHGAP17, MTMR12, DENND11, RLIM, TMOD3, FRMD6, ETS2, SPRY4, SPTSSA, INPP4A, C2orf69, TMED7, CHCHD1, SBF1, ZNF365, TENT4B, CREG1, ACTR1A, IP6K1, ASF1A, N4BP2, M6PR, VHL, TIMM17B, NOS3,
TTLL5, ESCO2, NAB1, COPS8, ZC3H6, PDIK1L, RAB7A, CBFB, BKGD, GJC1, TM9SF4, TUBB2A, NIPSNAP2, TMX3, SMARCD1, ZBTB44, PLOD2, CMPK1, ENDOG, TNRC6B, DLG5, ZC3H4, MYO6, TMEM41A, NAA16,
PHF6, EFNB2, IRF4, OCIAD1, AKT1, GCLC, NAAA, CD9, SLC35G1, EHD1, KITLG, EXOSC6, GOLPH3, DDX1, GPNMB, LCP1, ALDH1A1, FAM76B, MYT1L, TRIM22, LHFPL6, FGF1, DENND6A, MRE11, NDUFS1,
CSNK1G3, COPA, NEO1, BEX4, POGK, AL033529.1, SESN3, PAICS, CNOT9, GOSR2, ZNF644, UNKL, RNF13, RTL8C, PNISR, CITED2, FZD6, TSPAN13, ELK3, TRIM52, GATA4, PIP4K2B, RBM12B, CHORDC1, RAC1,
MINPP1, B3GLCT, KRAS, SUCO, RTN4, PPTC7, ABHD17B, RAB31, PKP4, LMBR1, MOSMO, ELL2, RFTN1, IREB2, AHR, CHURC1, GTPBP10, GTF2E1, SPTSSB, ASH1L, KDSR, FZD5, TARDBP, SNTB2, MKLN1,
DOT1L, ORC5, ITPRID2, LEMD3, IRS1, SEPTIN6, KLF12, ZNF711, RNF122, ADAM19, TLN1, PDCD6-AHRR, EPS15, KLHL24, NAV2, KIF13A, PPM1F, SYNCRIP, ATOSA, CKAP4, VTA1, FBXL20, DNAJC16, ORMDL3, CLIC4,
NAP1L1, NUFIP2, NACC2, CHSY1, FAM169A, PREX1, JMJD1C, PI4KB, ANLN, DCP1A, KCNC2, SUB1, ACTN1, RBFOX2, EPAS1, FRMPD4, MXI1, DPP8, EXOSC9, TIMM21, TFAP2A, SMAD3, GNG2, RSBN1, ARHGEF3,
C5, STXBP3, RGS5, CUX1, NPNT, CKLF, TPD52L1, PRKAR1A, HP1BP3, ZNF260, CREBZF, DCAF16, PTPN12, HIF1AN, LY75, SEL1L, ZSCAN25, CHD6, TIMP3, CDK17, SBNO1, SNX1, SCAF11, PUM1, NRP1,
YTHDF1, STK17B, SUPT4H1, MAPRE1, NOTCH1, BSDC1, NHLRC2, KIF11, SERF2, MTF2, SCD, CHD1, RBBP6, ILF3, S100PBP, RBL1, ING3, DST, MTERF3, AP1S2, MPZL3, PPP1R9B, SHQ1, CHST3, SRSF11,
MMUT, ANP32E, SLF2, ZEB1, ATP1B1, SLC16A1, PAPOLG, KIAA1143, SHROOM4, FN1, MAP3K2, CLOCK, RANBP10, NAA50, PTAR1, MAP4K3, SEMA3F, ZFAND5, RECK, NAP1L2, SAV1, AKT3, RDH11, NR5A2, GATA2,
WSB1, RBAK, ZNF236, SLC36A1, PLXNA2, HSDL1, RXRA, NEGR1, SEH1L, ADGRF5, PLS3, PRICKLE1, SMG7, LIMK1, CHMP1B, FAM3C, ADAM9, NUDCD3, FAM13C, MFAP3, INTS6, DOCK4, LMO7, ZNF740, RNF166,
SLC35F5, TMEM161B, PNRC2, FAM107B, TMEM170A, FZD3, RAB6A, NCR3LG1, RAPGEF1, ISCA1, FYRD1, ARL5A, SPRING1, NUP153, GATAD1, LBR, THBS1, PHF10, UBL3, KSR1, TMTC1, UGT8, PAQR3, KDM7A, IKZF2,
ZNF107, ZBTB8A, ARHGEF10, MLLT10, RHOA, MED20, CCNT2, DCBLD2, SRGAP1, SHOC2, NR2F2, NDUFAF7, ADGRL4, CIAO1, GINS1, DPY19L1, HIPK1, TIFA, NUP160, RPS6KA3, PTTG1IP, STAG2, NKIRAS1, IFRD1, FBXO34,
BRWD3, PPHLN1, USP47, AGPS, SEPTIN11, METAP2, SRSF1, FUBP3, STK38L, NRCAM, ARL15, UBQLN1, PTEN, EXOG, AMFR, OAF, HNRNPH3, ZFC3H1, CDCA4, XPO1, HEBP1, GNAI3, FAM217B, DERL1, ZFX,
FGD6, EMCN, GPRC5B, MBTPS2, MAT2A, CDK12, OTUD6B, EFR3A, REV3L, ANGEL2, ARHGAP19, MMP16, ZFP36, RIC1, LMAN2, SLC6A1, LRRC58, EDN1, ADRB2, MKNK2, ASB1, WNT5A, SLC4A7, THRB, SMURF2,
WDR36, CDC42, MBOAT2, LMBRD2, SP1, EVI5, ERI1, RNF10, LOX, SEC23IP, ZBTB34, CCNE2, RAD21, SAT2, PMAIP1, RUNX1, SULF1, DNAJC8, KIAA0040, ME2, SLC38A1, CHD9, KLF6, CKAP5, KCTD8,
PAPOLA, RC3H1, BNIP2, HSPA9, RAB23, SERPINH1, WDR26, DESI1, STK26, FNDC3B, ZDHHC2, TDG, ARID5B, NPM1, CCNYL1, RASA2, ARHGEF1, REV1, MAGEA12, TMEM267, KLF13, HNRNPA3, LANCL1, ZNF697, PFN2,
SLC7A11, REEP3, SINHCAF, DSTYK, GULP1, STAC, GPATCH2L, SYT1, GABRA2, NUP43, PIN1, EAF1, MBP, RNF11, FSTL1, ASCC3, LIFR, TCF4, DGKA, SNAPC3, LPGAT1, RIMKLB, TRAPPC6B, MYB, XRN2,
CAP2, PMP22, ZNF207, SOCS4, DR1, DCP2, LRRC8A, AHRR, ZBTB10, KANK2, F3, HPS5, TXNDC12, RIGI, PAN3, GPR180, CILK1, EGR1, TNKS2, MAP3K5, SORT1, ALCAM, CREBBP, PLAA, SOCS3,
HERC4, ZC3H7A, BLTP3A, QSER1, PRKACB, LTN1, NSD2, SLC35B4, SERP1, LYSMD3, RSBN1L, PPP1R12A, SURF4, CCSER2, SREK1IP1, TRAM1, RHOBTB3, AP1AR, PWWP2A, PAFAH1B1, BDKRB2, MCM10, SYNRG, CPSF2, PI15,
GLCE, KPNA4, LDB3, SUPT16H, FITM2, PALM2AKAP2, CBLL1, PHC3, DUS4L, PPP3CA, ATP5F1B, NCOR2, FHL1, PPP6C, PREPL, ZNF652, TCP11L2, TRIM4, WASF3, GFPT1, EIF4A2, SWAP70, LMAN1, GLRA3, TTC33,
MGME1, PNN, MCL1, MSMO1, SHCBP1, LDAF1, GUCY1A1, ITGB3, CDKN2AIP, SERPINE2, CDH2, EXOC2, YPEL2, PDCD4, AEBP2, APLP2, NOL4, RERE, SCOC, ANP32B, IRS2, EIF4G2, CDYL2, PPP3R1, RUFY2,
IGF2, DDX3Y, PCDH9, GOLGA1, SLK, BLCAP, PPP1R2, OTULIN, GSKIP, STX3, RAB21, JMY, TBL1XR1, TIPRL, IPMK, DIRAS2, MGAT5, GPM6A, ZNF518A, CPOX, CASTOR2, SPCS3, BCL2, UBR1, BACH1,
GSTA4, SECISBP2L, TPGS2, SERTAD2, CASP2, EEA1, HIPK3, HSPA13, SLC25A37, MAN1A2, PPM1D, HSPB7, HPSE, IRS4, MFHAS1, CDK2, VEZF1, AKAP6, SLC4A4, FNBP1L, VGLL3, PALS1, GAN, FOSL2, YWHAQ,
AXL, FAM168B, ATL2, ANKRD40, SLBP, SMARCAD1, SFPQ, MUC3A, RASSF2, C21orf91, TOMM70, WRNIP1, ZCCHC24, CHRM2, TGOLN2, DNAJB14, SOCS6, SNRPB2, SLC35A3, PROSER1, ABCD3, NDUFB5, PSPC1, DENND5B, RASEF,
PSAT1, SH3PXD2A, ORMDL1, AP4E1, TAF12, SLTM, NIPA1, NAV1, IARS2, TMEM106B, DNAJC5, FKBP1A, UBP1, WASHC4, AC098850.3, UGCG, CCNT1, RAB5C, NR2C2, MED9, DNAJB6, SRP72, OSTM1, SIK2, GPCPD1,
AL365205.1, VIRMA, LYPLA1, INPP5F, WDR47, SMG8, TNFAIP3, CDK16, ZNF614, DDI2, NKX3-2, CAST, ATG2B, OTUD4, SSX2IP, TNRC6A, RADX, KIF21B, INPP1, FBXO28, GABRG1
